Organism: Homo sapiens
Source: Harmonizome dataset DrugBank Drug Targets
Set type: drug
Association: protein-drug associations by manual literature curation
Measurement: association by literature curation

Genes (3):
- HRH1 (histamine receptor H1)
- CYP3A4 (cytochrome P450 family 3 subfamily A member 4)
- CYP2D6 (cytochrome P450 family 2 subfamily D member 6 (gene/pseudogene))

Gene list: Clemastine
2-[(2R)-1-Methylpyrrolidin-2-yl]ethanol in which the hydrogen of the hydroxy group is substituted by a 1-(4-chlorophenyl)-1-phenylethyl group (R configuration). An antihistamine with antimuscarinic and moderate sedative properties, it is used as its fumarate salt for the symptomatic relief of allergic conditions such as rhinitis, urticaria, conjunctivitis and in pruritic (severe itching) skin conditions. (Chemical Entities of Biological Interest Ontology, CHEBI_3738)
Link: http://www.drugbank.ca/drugs/DB00283
